# PRKACB (protein kinase cAMP-activated catalytic subunit beta)

Organism: Homo sapiens
Source: KEA3, Cheng.KSIN library
Content: kinase-substrate interactions compiled by Cheng and colleagues

Substrates (6):
HCLS1, HLCS, MBNL3, MTA1, NGFR, OTUD7B
